Organism: Homo sapiens
Source: miEAA, miRWalk GO mature

microRNAs (68):
- hsa-miR-148b-3p
- hsa-miR-93-3p
- hsa-miR-211-5p
- hsa-miR-221-3p
- hsa-miR-222-3p
- hsa-miR-20a-5p
- hsa-miR-214-3p
- hsa-miR-125b-5p
- hsa-miR-205-5p
- hsa-miR-103a-3p
- hsa-let-7e-5p
- hsa-miR-484
- hsa-miR-1-3p
- hsa-miR-10a-5p
- hsa-miR-218-5p
- hsa-miR-7-5p
- hsa-miR-335-5p
- hsa-miR-145-5p
- hsa-miR-27b-3p
- hsa-miR-92a-3p
- hsa-miR-375-3p
- hsa-miR-26b-5p
- hsa-miR-21-5p
- hsa-miR-124-3p
- hsa-miR-331-3p
- hsa-miR-122-5p
- hsa-miR-1226-3p
- hsa-miR-93-5p
- hsa-miR-192-5p
- hsa-miR-197-3p
- hsa-miR-32-5p
- hsa-miR-378a-3p
- hsa-miR-17-5p
- hsa-miR-185-5p
- hsa-miR-128-3p
- hsa-miR-877-3p
- hsa-miR-23b-3p
- hsa-miR-744-5p
- hsa-miR-519a-3p
- hsa-miR-98-5p
- hsa-miR-532-3p
- hsa-miR-142-3p
- hsa-miR-328-3p
- hsa-miR-324-5p
- hsa-miR-9-5p
- hsa-miR-877-5p
- hsa-miR-30a-5p
- hsa-miR-130b-3p
- hsa-miR-18a-5p
- hsa-miR-200a-3p
- hsa-miR-181b-5p
- hsa-let-7b-5p
- hsa-miR-125a-5p
- hsa-miR-320a-3p
- hsa-let-7d-5p
- hsa-miR-615-3p
- hsa-miR-34a-5p
- hsa-miR-193b-3p
- hsa-miR-215-5p
- hsa-miR-455-3p
- hsa-miR-16-5p
- hsa-miR-33a-5p
- hsa-miR-155-5p
- hsa-miR-106b-5p
- hsa-miR-186-5p
- hsa-miR-24-3p
- hsa-miR-181a-5p
- hsa-miR-652-3p

microRNA set: GO0044325 ion channel binding
